Phenotype: vegetative growth: decreased (tyrosine)
Species: Saccharomyces cerevisiae S288C
Database: Saccharomyces Genome Database phenotype annotations
Parent terms: is a vegetative growth: decreased

Genes whose perturbation gives this phenotype (1):
- ARO3 (3-deoxy-7-phosphoheptulonate synthase ARO3): null, classical genetics, SD with L-met, L-his, ura, and L-leu, increased growth inhibition relative to wt in the presence of tyrosine PMID:41631352
